Organism: Xenopus tropicalis
Source: Gene Ontology annotations
Aspect: biological process
Evidence codes: IBA biological aspect of ancestor; IEA electronic annotation; ISS sequence or structural similarity

Genes annotated directly (4):
- adrm1: acts upstream of or within, ISS
- elp2 (elongator acetyltransferase complex subunit 2): acts upstream of or within, ISS
- pomp: acts upstream of or within, IEA | involved in, IBA
- psmd11: acts upstream of or within, ISS

Genes annotated directly: acts upstream of or within, IEA (6):
ecpas psmd5 psmg1 psmg3 psmg4 sem1

Further genes annotated to more specific terms (1):
- psmd9

GO term: proteasome assembly
The aggregation, arrangement and bonding together of a mature, active proteasome complex.
Identifier: GO:0043248
Synonyms: proteasome complex assembly; proteasome maturation
Parent terms: is a protein-containing complex assembly
Child terms with annotated genes: proteasome regulatory particle assembly (1)
